# PMC9164468-13073 2022 1056 MOESM1 ESM.xlsx-S7 ARNT alteration-Gene ID ARNT

Organism: Homo sapiens
Source: Enrichr library Rummagene transcription factors
Set type: gene sets mined from supplementary tables of open-access papers
Resource: https://rummagene.com/

Genes (60):
TADA1, SF3B4, LYSMD1, VPS45, PROCA1, POGZ, GPR171, TUFT1, MRPL9, CALHM6, BOLA1, GPHRA, RUSC1, PRPF3, ASH1L, AIF1, NIT1, ZNF687, RPRD2, DENND4B, MSTO1, CHTOP, ARHGEF11, DEDD, ALOX5AP,
SLFN12, GPHRB, IL21R, GPR183, SETDB1, ENSA, IL12RB2, ICOS, TBC1D22B, SPOCK2, GOLPH3L, YY1AP1, ARNT, PSMD4, CLK2, NUDT17, CD3G, PPOX, LGI2, ACVR2B, SNX27, IL7R, GON4L, ENTREP3, PI4KB,
UBAP2L, TARS2, CRTC2, PIK3CG, VPS72, POLR3C, SLFN12L, PRUNE1, USP21, PIP5K1A

Study: PMC9164468
